Organism: Caenorhabditis elegans
Source: WormEnrichr library GO Biological Process GeneRIF Predicted zscore
Set type: genes predicted for the term from their co-expression with genes already linked to it

Genes (200):
rgr-1, rcor-1, ztf-18, maco-1, clr-1, puf-8, rde-10, rpb-2, gon-4, mcm-4, imb-2, F45F2.10, samp-1, snpc-4, sqv-7, C50B6.3, gon-14, F53C11.5, math-33, sup-17, clh-5, drsh-1, ulp-2, bath-42, mip-2,
ZK688.5, gex-3, cpb-3, ttc-17, lin-49, wee-1.3, F23H11.2, daf-18, F25G6.9, hira-1, ztf-8, vps-51, eif-2A, tbg-1, sin-3, F40G12.11, wdr-20, aph-1, C25A11.10, F23D12.2, C49F5.6, rsa-2, drp-1, age-1, F33G12.3,
C09D4.4, tlf-1, rnr-1, trcs-2, ehbp-1, F55A12.5, pup-2, lex-1, ints-4, ran-2, F52B5.2, fbxa-170, cul-5, sec-5, viln-1, F26G1.1, spd-2, glp-1, orc-1, pis-1, set-14, era-1, vacl-14, ire-1, cku-70,
lat-1, pms-2, F12F6.1, ints-2, patr-1, F46B6.5, Y57E12AL.1, him-1, picc-1, xpo-1, C55B6.1, K09E3.7, Y39G10AR.9, aap-1, T05F1.2, lem-3, Y5F2A.4, Y39B6A.43, smc-4, mes-4, inx-14, hmp-2, hsr-9, tbp-1, tmem-131,
R09F10.3, capg-1, pgap-1, meg-2, npp-14, fan-1, F56C9.10, mre-11, mes-1, ceh-92, depd-5, dagl-2, npp-12, nasp-2, T24D1.2, B0511.12, cup-5, gld-3, F54D5.9, sel-5, unc-40, isw-1, ape-1, R05D3.8, zif-1,
ifet-1, cogc-2, meg-1, cpg-4, F23H11.4, pcaf-1, apc-1, lin-45, let-92, C50E3.12, perm-5, dnj-5, Y24F12A.1, rfth-1, tra-2, ced-7, ekl-6, nop-1, F33H2.2, sumv-1, pir-2, natc-1, kin-4, mes-6, C50E3.5,
ergo-1, lag-1, tbck-1, nfi-1, hda-6, brf-1, sur-2, apr-1, srgp-1, F10G7.9, F14H3.4, ekl-5, R11D1.1, pde-12, usip-1, T26A5.6, ani-2, wdr-5.3, mbtr-1, lipt-1, npp-9, H31G24.3, ythc-2, wapl-1, noca-1,
exoc-7, T16G12.6, npp-10, F14D7.2, pqn-59, crml-1, set-4, pigg-1, gro-1, tag-307, D1044.6, zyg-9, athp-2, clk-2, klp-19, dcap-2, dut-1, mat-1, T11G6.5, dog-1, usp28, tlk-1, sqv-5, C32D5.10, gid-1

Gene set: phosphatidylinositol biosynthetic process (GO:0006661)
